Chromosome 4
Homo sapiens, miEAA, miRBase Chromosomes precursor

microRNAs (62):
hsa-mir-576, hsa-mir-302d, hsa-mir-6082, hsa-mir-4802, hsa-mir-4455, hsa-mir-1243, hsa-mir-5091, hsa-mir-577, hsa-mir-4452, hsa-mir-548g, hsa-mir-573, hsa-mir-302b, hsa-mir-7978, hsa-mir-4275, hsa-mir-302c, hsa-mir-4799, hsa-mir-95, hsa-mir-218-1, hsa-mir-548ah, hsa-mir-3688-2, hsa-mir-4449, hsa-mir-2054, hsa-mir-3945, hsa-mir-1305, hsa-mir-571,
hsa-mir-4450, hsa-mir-302a, hsa-mir-367, hsa-mir-3688-1, hsa-mir-8066, hsa-mir-4276, hsa-mir-572, hsa-mir-4798, hsa-mir-4451, hsa-mir-8082, hsa-mir-297, hsa-mir-574, hsa-mir-5705, hsa-mir-575, hsa-mir-943, hsa-mir-3684, hsa-mir-4453, hsa-mir-4274, hsa-mir-7849, hsa-mir-12113, hsa-mir-578, hsa-mir-3139, hsa-mir-1269a, hsa-mir-5591, hsa-mir-548t,
hsa-mir-4801, hsa-mir-378d-1, hsa-mir-548i-2, hsa-mir-1255b-1, hsa-mir-548ag-1, hsa-mir-4800, hsa-mir-4454, hsa-mir-12115, hsa-mir-3138, hsa-mir-3140, hsa-mir-1255a, hsa-mir-8053
